Gene set: GOBP_LACTATE_METABOLIC_PROCESS
Species: Mus musculus
Database: MSigDB 2026.2.Mm, GO biological process
Description: lactate metabolic process
Exact source: GO:0006089

Members (20):
Actn3, D2hgdh, Hif1a, Hspa12a, Htt, Ldha, Ldhal6b, Ldhb, Ldhc, Ldhd, Mrs2, Mtch2, Park7, Per2, Pfkfb1, Pfkfb2, Slc25a12, Slc37a4, Tigar, Trp53
